# MP_DECREASED_CD4_POSITIVE_ALPHA_BETA_MEMORY_T_CELL_NUMBER

Organism: Mus musculus
Source: MSigDB 2026.2.Mm, Mammalian Phenotype Ontology

reduced number of CD4-positive, alpha-beta long-lived T cells with the phenotype CD45RO-positive and CD127-positive, or also described as being CD25-negative, CD44-high, and CD122- high

Members (18):
Card11, Cd44, Ebf1, Ikbkb, Il27, Irf5, Klhl6, Myd88, Nek8, Nfkb1, Nfkbia, Prkdc, Ptprc, Rel, Slc1a5, Tap2, Traf3ip3, Zfp335

Exact source: MP:0010836
